Organism: Caenorhabditis elegans
Source: Alliance of Genome Resources curated wild-type expression

Genes expressed here (1):
- dig-1 (Mesocentin): (Nematoda Life Stage, in situ reporter) PMID:16887823

Structure: SM1L.pp
post-embryonic cell of pedigree SM1L.pp
Identifier: WBbt:0007295
Parent terms: is a post-embryonic cell
